Organism: Homo sapiens
Source: Harmonizome dataset PFOCR Pathway Figure Associations 2023
Set type: pathway

Genes (7):
IFNAR2, IFNGR2, IRF9, JAK2, STAT1, STAT2, TYK2

Set: PMC2522268__F1
Interferon-inducible antiviral effectors (Pathway Figure Optical Character Recognition, )
Study: PMC2522268
Link: https://pfocr.wikipathways.org/figures/PMC2522268__F1.html
